Organism: Caenorhabditis elegans
Source: WormBase phenotype annotations

Genes whose perturbation gives this phenotype (74):
- acy-4 (adenylate cyclase): (allele) WB:WBVar00251384
- C09G12.5 (DUF148 domain-containing protein): (RNAi) WBPaper00055648
- C49C3.11 (C-type lectin domain-containing protein): (RNAi) WBPaper00055648
- ceh-20 (Homeobox protein ceh-20): (allele) WB:WBVar00000325
- che-10 (Rootletin): (allele) WB:WBVar00144320
- che-3 (Cytoplasmic dynein 2 heavy chain 1): (allele) WBPaper00000316
- cil-7 (CILiary localization): (allele) WBPaper00046900
- clc-4 (CLaudin-like in Caenorhabditis): (RNAi) WBPaper00055648
- clec-136 (C-type lectin domain-containing protein): (RNAi) WBPaper00055648
- clec-137 (C-type LECtin): (RNAi) WBPaper00055648
- cogc-1 (Conserved oligomeric Golgi complex subunit 1): (allele) WBPaper00036735
- daf-10 (Intraflagellar transport protein 122 homolog): (allele) WBPaper00000316
- daf-12 (Nuclear hormone receptor HR3;Nuclear hormone receptor family member daf-12): (allele) WB:WBVar00088536
- daf-6 (SSD domain-containing protein): (allele) WB:WBVar00143954
- die-1 (C2H2-type domain-containing protein): (allele) WBPaper00030973
- dpy-30 (Dosage compensation protein dpy-30): (allele) WB:WBVar00275328
- egl-18 (Putative transcription factor egl-18): (allele) WBPaper00000762
- egl-19 (Voltage-dependent L-type calcium channel subunit alpha): (allele) WBPaper00001709
- egl-4 (cGMP-dependent protein kinase;cGMP-dependent protein kinase egl-4): (allele) WBPaper00004310
- egl-45 (Eukaryotic translation initiation factor 3 subunit A): (allele) WBPaper00001133
- egl-5 (Homeobox protein egl-5): (allele) WBPaper00001133
- F17E9.3 (TransThyretin-Related family domain): (RNAi) WBPaper00055648
- F23A7.1 (uncharacterized protein): (RNAi) WBPaper00055648
- F36H5.17 (F-box domain-containing protein): (RNAi) WBPaper00055648
- F56D2.8 (DUF4440 domain-containing protein): (RNAi) WBPaper00055648
- F59G1.10 (ncRNA): (allele) WBPaper00000762
- F59G1.12 (ncRNA): (allele) WBPaper00000762
- F59G1.13 (ncRNA): (allele) WBPaper00000762
- F59G1.4 (LisH domain-containing protein;VQ domain-containing protein): (allele) WBPaper00000762
- fasn-1 (Fatty acid synthase): (allele) WB:WBVar00145377
- fip-3 (Fungus-induced protein 3): (RNAi) WBPaper00055648
- fipr-17 (FIP (Fungus-Induced Protein) Related): (RNAi) WBPaper00055648
- frm-8 (FERM and PDZ domain-containing protein 4): (RNAi) WBPaper00055648
- goa-1 (Guanine nucleotide-binding protein G(o) subunit alpha): (allele) WB:WBVar00239182; (allele) WB:WBVar00248936
- grd-4 (Ground-like domain-containing protein): (RNAi) WBPaper00055648
- inpp-1 (Inositol polyphosphate-related phosphatase domain-containing protein): (RNAi) WBPaper00055648
- kel-3 (BTB domain-containing protein): (RNAi) WBPaper00055648
- let-60 (Ras protein let-60): (allele) WBPaper00000762; (allele) WBPaper00002811
- lev-9 (Protein lev-9): (RNAi) WBPaper00055648
- lin-1 (ETS domain-containing protein): (allele) WBPaper00000762
- lin-11 (Protein lin-11): (allele) WBPaper00000762; (allele) WBPaper00041660
- lin-12 (lin-12/Notch intracellular domain): (allele) WBPaper00000762
- lin-13 (Zinc finger protein lin-13): (allele) WBPaper00000762
- lin-15: (allele) WBPaper00000762
- lin-15A (Protein lin-15A): (allele) WBPaper00000762
- lin-15B (Protein lin-15B): (allele) WBPaper00000762
- lin-17 (Frizzled-4): (allele) WBPaper00000762
- lin-25 (Protein lin-25): (allele) WBPaper00000762
- lin-26 (Transcription factor lin-26): (allele) WBPaper00000762
- lin-31 (Protein lin-31): (allele) WBPaper00000762
- lin-32 (Protein lin-32): (allele) WBPaper00001125
- lin-4 (ncRNA): (allele) WBPaper00000762
- mab-31 (Male abnormal protein mab-31): (allele) WBPaper00036735
- mup-4 (Transmembrane matrix receptor MUP-4): (RNAi) WBPaper00055648
- nssp-59 (Protein quiver): (RNAi) WBPaper00055648
- nssp-78 (Accessory protein 7b;Zf-C5HC2 domain-containing protein): (RNAi) WBPaper00055648
- nssp-86 (neuronal small secreted protein): (RNAi) WBPaper00055648
- osm-5 (Intraflagellar transport protein 88 homolog): (allele) WB:WBVar00095130
- phm-2 (Pharyngeal muscle protein 2): (allele) WBPaper00001709
- R102.1 (DUF4440 domain-containing protein): (RNAi) WBPaper00055648
- rnt-1 (Runt-related transcription factor rnt-1): (allele) WBPaper00026860; (allele) WB:WBVar00143855
- srz-37 (Serpentine receptor class gamma): (RNAi) WBPaper00055648
- T08G5.19 (ncRNA): (RNAi) WBPaper00055648
- unc-20: (allele) WB:WBVar00142969
- unc-31 (Calcium-dependent secretion activator): (allele) WBPaper00050555
- unc-45 (UNC-45/Cro1/She4 central domain-containing protein): (allele) WB:WBVar00143087
- unc-55 (Nuclear hormone receptor unc-55): (RNAi) WBPaper00032054
- vab-3 (Paired box protein 6 homolog): (allele) WB:WBVar00143369
- Y110A2AL.7 (FAD-oxidase_C domain-containing protein): (RNAi) WBPaper00055648
- Y41E3.6 (DUF4440 domain-containing protein): (RNAi) WBPaper00055648
- Y75B8A.33 (DUF221-domain-containing protein): (RNAi) WBPaper00055648
- ZC247.1 (63 kDa sperm flagellar membrane protein): (allele) WBPaper00000762
- ZC247.2 (DUF4704 domain-containing protein): (allele) WBPaper00000762
- ZC247.6 (ncRNA): (allele) WBPaper00000762

Further genes annotated to more specific terms (54):
asb-1, asg-2, atp-2, cat-2, ccpp-1, cil-5, cod-1, cod-10, cod-2, cod-3, cod-4, cod-6, cod-7, cwp-5, daf-19, daf-2, egl-2, egl-8, F16B3.4, fer-6, itr-1, kin-10, kin-3, klp-6, lev-11,
lin-39, lov-1, lov-3, mab-21, madd-2, mup-2, nphp-1, nphp-4, osm-1, osm-6, pdf-1, pdfr-1, pkd-2, plc-3, rax-3, rax-4, rax-5, rax-6, sax-2, scc-2, swm-1, tnt-2, tnt-3, tnt-4, unc-103,
unc-18, unc-43, unc-7, xbx-1

Phenotype: male mating defective
Males exhibit defects in the specific actions or reactions that are associated with reproduction.
Identifier: WBPhenotype:0001414
Parent terms: is a male mating variant
Child terms with annotated genes: spicule insertion defective (22); sperm transfer defective (8); mating latency increased (6); male response to contact defective (26)
